Organism: Homo sapiens
Source: miEAA, miRPathDB GO Biological process mature

microRNAs (32):
- hsa-let-7a-5p
- hsa-let-7b-5p
- hsa-let-7c-5p
- hsa-miR-1-3p
- hsa-miR-1207-5p
- hsa-miR-125a-5p
- hsa-miR-125b-5p
- hsa-miR-130a-3p
- hsa-miR-130b-3p
- hsa-miR-133b
- hsa-miR-138-5p
- hsa-miR-152-3p
- hsa-miR-15b-5p
- hsa-miR-185-5p
- hsa-miR-200a-3p
- hsa-miR-212-3p
- hsa-miR-218-5p
- hsa-miR-27a-3p
- hsa-miR-29a-3p
- hsa-miR-29b-3p
- hsa-miR-3170
- hsa-miR-324-5p
- hsa-miR-34a-3p
- hsa-miR-34a-5p
- hsa-miR-423-3p
- hsa-miR-454-3p
- hsa-miR-505-5p
- hsa-miR-574-3p
- hsa-miR-652-3p
- hsa-miR-6855-5p
- hsa-miR-744-5p
- hsa-miR-93-5p

microRNA set: regulation of gene silencing
